FOXN4 (forkhead box N4)
Homo sapiens, ChEA3 tissue library, endocrine glands

Content: genes co-expressed with the factor in samples of this tissue

Co-expressed genes (300):
SIX6, LACRT, RPL7P3, CALML5, UGT2B28, LALBA, OR5P3, CKM, KBTBD13, MYH7, NEB, IRX1, RP11-350D17.3, C6orf58, OR5P4P, MYL11, MYH2, AZGP1, FGF6, TXLNB, FOXI1, MYH8, CRISP3, PYGM, LDHBP3,
BPIFB2, SPDEF, HAND1, TTN, CTD-2521M24.10, SCN7A, DMBT1, CTD-2146O16.1, MYOM2, TNNC1, XIRP1, TCAP, PIP, JPH2, SNRPGP4, CA3, MYH3, OR5P2, MB, UMOD, ACTA1, MYOM1, ZG16B, PRR27, KLHL41,
MYL1, C2orf69P2, CASQ2, HSPB3, PIRT, RP5-1092L12.2, AC005086.3, CALML6, PPP1R3A, AC073850.6, PIGR, STMN4, RP11-766F14.2, KRT23, LRRC26, COL15A1, COX6CP15, NID1, RPL3L, AC138472.4, LDB3, DEFA1, EIF1AD, SEZ6L, RP11-250H24.6,
BMPR1AP1, RP11-1042B17.2, INSM2, OR5G3, PDLIM3, RP1-169K13.3, KLF14, PHOX2B, OR52P2P, RP11-494M8.1, KLHL40, TNN, GHSR, LRRC30, RP11-479I16.2, RP4-608O15.3, NT5C1A, OBSCN, TLX3, OR8S21P, MYO18B, HMX1, SMCO1, CNTN1, CTD-2108O9.4,
PERM1, PDGFRA, PADI2, SLC22A24, RHCG, ALPI, AC005730.2, TMEM114, MTCO1P6, RP11-644F5.15, MUC7, GXYLT1P6, MAPRE1P3, IL36A, RP11-144C9.1, PAMR1, SDAD1P4, LAMA2, CNN2P3, NDUFB5P2, MTND3P1, TNXB, KRT4, RP11-744O11.2, RP11-428I12.1,
SERPINA11, CAPN6, HJV, PDLIM5, FAM3D, ANK2, EDNRB, SHISA7, CFTR, AQP7P4, SLC6A2, EEF1B2P8, GPR6, VSTM2A, CTD-2537L20.1, RP11-844P9.4, KRT18P6, GASK1A, CEACAM7, C14orf132, SLC6A21P, RP11-107E21.1, CACNA1S, TRIM54, SALL4P7,
IL27, HMGB3P31, AQP7P2, TACR3, RP11-39H3.1, H4C6, PEG10, RP11-707M1.1, RP1-232L22__B.1, SMYD1, FMO6P, OR6W1P, SLC5A1, DEFB132, LRRC3B, RP1-92C4.1, MYOZ2, SLC34A1, RYR3, ASB5, RTP2, AQP7P5, ALPK3, GPS2P2, CTD-2516K3.3,
SLC12A2, PTX4, TAF13P2, ATP2A1, RP3-343K2.4, CASQ1, TNNC2, RP11-467D10.2, CES5A, AC073264.6, MRPS36P4, CTD-3187F8.6, LMOD2, RYR1, RP3-425C14.6, PLIN4, RP11-778D9.9, FAM163B, RP11-367O10.1, MUC5B, RP11-1029M24.4, UBE2V2P4, ADAM30, PAX7, KRT90P,
AC096664.2, TRAJ46, KLK1, SFRP5, MYOM3, MYLK2, INSM1, SLC10A4, FEM1A, CH17-472G23.4, CAV3, THBS4, TBX20, RPL23AP14, RP11-669M2.2, VAT1L, CILP, ZP2, CTB-83J4.3, RP11-111F5.1, MRAP2, CICP5, RPL13P, COL1A2, SORCS3,
CSH1, SVEP1, AP000925.2, COL5A2, ADPRHL1, TMEM38A, CSRP3, KERA, RP11-738O11.13, SLC9A3P2, CDHR5, PDZRN3, ACCSL, AKR1D1P1, DEFB1, DDX3P2, ENO3, RP11-588H23.5, RP11-481L19.2, SMLR1, RP11-611O2.6, APOBEC2, DGKK, CRISP2, COL21A1,
AC068724.1, PCDH18, NSG2, RP11-115M14.1, KRT13, H4C13, NEUROD4, GBX1, GPR148, PID1, CMYA5, OR2T1, CTD-2165H16.3, KIF1B, C3orf22, AC009091.1, GPR137C, OLFM4, FSTL1, OR4C5, DAZ2, SUMO2P16, PGM5, RP3-422G23.3, HOXC10,
SLC17A6, ZNF106, VN1R21P, PELI2, RP11-167N4.4, RP3-425C14.7, RP4-743O11.1, ANKRD2, CHRNA3, GS1-111G14.1, ZFAND5, GPIHBP1, LAMC3, VGLL2, TAAR8, KRT31, RP11-200A13.3, ADGRA1, MTCO3P28, IGF2, ARL6IP1P3, ZNF648, RP1-206D15.5, MYBPC1, CBLN4
